GO term: histone methacryllysine demethacrylase activity
Species: Gallus gallus
Database: Gene Ontology annotations
Description: Catalysis of the reaction: N6-methacrylyl-L-lysyl-[histone] + H2O = 2-methylprop-2-enoate + L-lysyl-[histone].
Identifier: GO:0140219
Parent terms: is a histone modifying activity
Aspect: molecular function
Evidence codes: IEA electronic annotation

Genes annotated directly (1):
- SIRT2 (sirtuin 2): enables, IEA
